# TTF1 (transcription termination factor 1)

Organism: Homo sapiens
Source: ChEA3 tissue library, urinary
Content: genes co-expressed with the factor in samples of this tissue

Co-expressed genes (300):
UPF3B, HMGXB4, CCDC34, RTF1, DDX46, CCDC112, NASP, ESF1, TAF11, TAF3, PNN, RBMX2, CCDC59, HOXC9, UBE2I, RP11-261B23.2, MNS1, STMN1, FAM133B, CDK11B, ANP32B, CWC27, CCDC77, IGF2BP2, RBM22,
NGDN, UPF3A, LRRIQ1, RBM17, PAFAH1B3, SMC3, MXD3, BEX1, TCEAL5, SNRPB2, ZNF830, TGIF2, C1orf35, EZH2, DNAJC2, SRRT, PTMA, LSM7, C20orf96, METAP2, NUSAP1, ZNF511, CAVIN4, SMC2, TMSB15A,
RP11-673C5.1, SEPTIN6, H2BW2, FAM161A, RPS27P25, ZC3H13, SNRPF, HDAC2, MAGED4B, EXOSC8, CBX1, PDCD7, NAP1L1, ISY1, HMGB2, POLR1F, SSB, FGF23, HNRNPM, HAUS1, CLSPN, SKA2, RP9, RBP1, BRD3,
WBP4, HOXC8, SARNP, CKS2, SAFB, SELENOH, BUD13, RPL14, USP42, PPIL4, HOXC5, SMARCA4, LSM2, LUC7L3, PGBD1, RBBP6, NUFIP1, UBE2C, MPP3, NKAIN3, DNAJC8, RAE1, DYNC2I1, PUS3, GNB3,
HNRNPH3, EXOSC9, COIL, TMEM216, ING3, HIKESHI, FKBP3, RPL5, SIX1, AK3P3, COL9A1, PINX1, C1orf52, PSMA4, BGLAP, RP11-445N18.3, MEX3A, BRD7, HMGB1, NUF2, CFDP1, RP9P, TDG, RFC4, SLF1,
RPS8, ALKBH2, PHAX, RP11-213G2.5, RPL6, CPAP, MTF2, PRPF38A, DUT, KNOP1, LYPD1, ELAVL4, ZNF302, CSTF3, HOXC6, GMFB, C1QTNF4, KIF22, RSL1D1, MAMSTR, PTTG1, ABCF1, RPL11, RAD51, DPYSL4,
TAF7, BRSK1, RTRAF, MDK, NSA2, LYAR, RBM25, EFNA4, CTC-563A5.4, PSRC1, LTV1, IGDCC3, SMN1, AHSA1, CWC25, LSM5, SRSF12, PAGR1, CIRSR, CITED1, ANKRD11, ARL13B, SNRPE, MED19, COL13A1,
RP13-395E19.4, RPP30, RIOK1, BAZ1B, DKKL1, ILF3, NRM, CCDC136, NUDC, RPS27A, SART3, CHEK1, ZCRB1, HPF1, GTSE1, ZNF286A, HNRNPR, TMSB15B, SERF1A, PSMC1, MND1, THG1L, MPHOSPH8, DYNLT2, APEX1,
PIMREG, CACYBP, ZC3H18, NEK3, NXT1, SUMO2, OSGEP, BCCIP, BCL2L12, PLPPR3, PSIP1, RPL17, PRRG3, TUBB2B, GINS2, MALSU1, RP11-248J23.5, POLR1C, GTF2F1, P3H4, DNAJC9, EMC8, ZSCAN1, SRRM1, RPF2,
ANP32A, PABPN1, SMARCB1, ACYP1, SIVA1, RPS14, RPL35A, RNF8, RBM8A, DBF4, SMARCE1, CHAF1A, DTYMK, DYNLT2B, SVBP, CCDC74A, BUD23, LAS1L, SNRPA1, EIF3F, PSMC3IP, AP4M1, CHTF18, SRP19, STIP1,
CBX2, RPL18, DSN1, TROAP, FBXO5, MEF2B, SMARCD1, MED30, HNRNPD, UBE2T, CTC-359D24.3, MLF1, NSUN5P2, MRPL11, SNRPD3, BRIX1, DDX27, CDK11A, ZRSR2P1, MARCKSL1, CTB-50L17.10, DNMT1, HOXB5, BEX3, CES5AP1,
KATNA1, B4GALNT4, CDK5RAP2, SF3A3, CAMLG, KRI1, RPS7, RP11-631M6.2, DMRT3, RPS15A, NDC80, PHF5A, HOXA2, GPATCH4, RP11-129O7.2, AL513523.1, AL513523.2, ZNF280B, SHISA8, EIF3G, SPINDOC, UQCC4, RPGR, SHD, TRAPPC2B
